Cell type: Progenitor cells, Skeletal muscle
Species: Mus musculus
Database: singleCellBase
Subtypes: Mesenchymal progenitors
Papers: Hic1 defines quiescent mesenchymal progenitor subpopulations with distinct functions and fates in skeletal muscle regeneration
Tissue: Skeletal muscle

Markers, PMID 31809738 (1):
- Hic1 (hypermethylated in cancer 1)

Markers, PMID 31809738 (3):
Gli1, Pdgfra, Thy1
